# single strand break repair

Organism: Rattus norvegicus
Source: Gene Ontology annotations
Aspect: biological process
Evidence codes: IBA biological aspect of ancestor; IEA electronic annotation; ISO sequence orthology; ISS sequence or structural similarity

The repair of single strand breaks in DNA. Repair of such breaks is mediated by the same enzyme systems as are used in base excision repair.

Genes annotated directly (10):
- Aplf (aprataxin and PNKP like factor): involved in, ISO
- Aptx (aprataxin): involved in, IBA; IEA; ISO
- Lig4 (DNA ligase 4): involved in, ISO
- Parp1 (poly (ADP-ribose) polymerase 1): involved in, ISS; IEA; ISO
- Pnkp (polynucleotide kinase 3'-phosphatase): involved in, IBA
- Sirt1 (sirtuin 1): involved in, ISO
- Tdp1 (tyrosyl-DNA phosphodiesterase 1): acts upstream of or within, ISO | involved in, IEA; ISO
- Tnp1 (transition protein 1): involved in, ISS; IEA; ISO
- Trpc2 (transient receptor potential cation channel subfamily C member 2): involved in, IEA
- Xndc1n (XRCC1 N-terminal domain containing 1, N-terminal like): involved in, IEA

Genes annotated directly: involved in, IEA; ISO (4):
Ercc6, Ercc8, Neil3, Xrcc1

Identifier: GO:0000012
Parent terms: is a DNA repair
